Organism: Xenopus laevis
Source: Gene Ontology annotations
Aspect: biological process
Evidence codes: IEA electronic annotation

Genes annotated directly (2):
- fbxw7.L (F-box and WD repeat domain containing 7 L homeolog): acts upstream of or within, IEA
- fbxw7.S (F-box and WD repeat domain containing 7 S homeolog): acts upstream of or within, IEA

Further genes annotated to more specific terms (1):
- klhl40.S (kelch like family member 40 S homeolog)

GO term: positive regulation of ubiquitin-dependent protein catabolic process
Any process that activates or increases the frequency, rate or extent of ubiquitin-dependent protein catabolic process.
Identifier: GO:2000060
Parent terms: is a positive regulation of protein catabolic process; is a regulation of ubiquitin-dependent protein catabolic process
Regulates: positively regulates ubiquitin-dependent protein catabolic process
Child terms with annotated genes: positive regulation of proteasomal ubiquitin-dependent protein catabolic process (1)
